Organism: Homo sapiens
Source: ChEA3 tissue library, circulatory
Content: genes co-expressed with the factor in samples of this tissue

Co-expressed genes (300):
RP11-169L17.3, SEC14L6, AC156455.2, MEIOC, CHRNA7, SH2D3A, ZNF527, SAG, ERBB3, KIR3DX1, SUZ12P1, NANOG, ZNF665, CYP4F8, NPFFR1, CROCCP3, MCF2L2, NCMAP, RP11-307A17.2, KCNA7, ZNF674, TFAP4, ZNF383, SMYD4, TOGARAM2,
HYKK, SFXN2, PGBD4, TRMT10B, FAM227A, EML6, SLC4A5, C15orf40, KLHL33, UQCRHL, LRRC74B, ZNF891, NUGGC, RP5-1000K24.2, SLC14A2, ZNF101, HCAR1, RP11-111M22.2, TYW5, CATSPERG, HSPBAP1, METTL21A, ZNF556, HINFP, CA5A,
ZNF382, FBXO48, GPLD1, GYG2P1, FBXO27, AP003068.18, UGT1A1, GIPR, ZNF713, PLXDC1, PIAS2, BDH1, TPTE2P2, CCR4, TSPAN19, CFAP92, AMY2B, GTF2IRD2, AMD1P4, GPR85, SCIN, TRAPPC2, ZNF566, LILRA2, PAAF1,
CDC20B, NT5DC3, ADCY2, MDM4, ZNF844, SLC35E3, C2orf81, SLC27A5, WDR31, DPY19L1P1, ZNF969P, XPNPEP3, FBXW12, DISP2, SEPTIN14, MYO18A, GPR83, SLC44A3-AS1, RP11-648O15.1, RHD, FAM221A, ZC3H12D, EXOSC6, TMEM116, ZNF826P,
DENND2C, ZNF493, TCEANC, RFFL, DMAC2L, FRRS1L, MAP3K13, DCHS2, ZNF835, LCN15, ZNF419, C5AR2, CATSPER2, ZBP1, SCAND2P, CTC-281F24.3, DNAL1, MMS22L, PCDHB11, TSLIG3C, SPIRE2, UPB1, INAVA, AP4S1, ANKS4B,
RSKR, TRIM73, SFI1, RP11-229P13.2, RP11-286N22.8, SRGAP3, RP11-10O17.1, CCDC30, OPRD1, C3orf62, ACSF3, VENTX, HLA-DQA1, PTBP2, GDAP2, ADGRD2, PDE6A, SSTR2, SHISAL2A, NUDT6, ABHD12B, ATXN3, ZNF385D, C3orf70, ZNF570,
CFAP221, CHDH, PTGES3L, SLC71A3P, ETFBKMT, RNASEH2B, TMEM236, SPIB, SRGAP1, ZNF320, ZNF660, SACK1F, CAPS, CTCFL, ZNF568, GREB1, TMC4, CYP3A5, TIMM23B, ESR2, RP11-74M13.4, C12orf60, GTF2IP7, C12orf76, ZNF8,
WFDC1, ZNF774, TCEANC2, ALG14, CHRM5, CA5B, NIBAN3, MYCBPAP, ZNF766, PRDM7, CFAP97D1, RP11-15J10.8, ZNF540, SLC30A2, NUBPL, ZNG1A, TVP23A, MAPKAPK5, PTAFR, ZNF385C, ZNF765, AC008132.13, IPO5P1, TRMT9B, ZNF595,
KIF6, RPS6KA5, COL19A1, ZNF667, PCDHA10, COL10A1, PTGR3, ZBTB8B, ADGRF1, KCNJ14, SLC30A4, ZNF273, MCOLN3, ZNF773, ZNF121, THAP6, ZKSCAN3, AC007040.11, ZNF70, SETD4, ELAPOR1, LAT, ASB3, RP11-586D19.1, RP11-762H8.2,
CEP43, ZNF829, C8orf44, SLC35D4, GPALPP1, UBE3D, CSMD3, ATP1B2, MRPL42, ANKRD20A19P, SDK2, RCAN3, ZNF200, PLA2G4D, ARL17B, GADL1, MYO15A, FAM106A, ARIH1, GLB1L3, DNAH7, ZNF431, ZNF611, LINS1, GRM6,
TMEM266, LRRC19, ASPA, TMEM213, ZNF396, IZUMO1, ZNF875, RO60, SLC24A4, SPRYD4, TRIM72, TCF23, INPP5B, ZC3H12B, ZNF850, KCNJ15, CYB5R5, ZNF793, RC3H1, FOXP2, GSTO2, GCNT3, AC010287.1, UNC13C, CFAP68,
NAPG, MTHFD2L, MCM9, FZD3, DLEU1, CYP1A2, PSD4, SEC14L5, AKAP5, MOGAT3, PSMG4, SPN, RP5-1198O20.5, NCOA1, ZNF652, CCDC88B, CHST12, ZNF333, CTD-2311M21.2, ST7L, FBXL20, ZNF788P, A1BG, INO80D, MTPAP

Transcription factor: ZNF7 (zinc finger protein 7)
